Organism: Homo sapiens
Source: TransmiR v3, ChIP-seq

Level 1: binding at a predicted promoter (2):
- hsa-mir-1302-10
- hsa-mir-6859-2

Level 2: binding at a promoter supported by high-throughput data (1):
hsa-mir-6859-3

Transcription factor: FOXP3 (forkhead box P3)
